cell-matrix adhesion
Candida albicans SC5314, Gene Ontology annotations

The binding of a cell to the extracellular matrix via adhesion molecules.

Identifier: GO:0007160
Parent terms: is a cell-substrate adhesion
Aspect: biological process
Evidence codes: IDA direct assay; IGI genetic interaction; IMP mutant phenotype

Genes annotated directly (5):
- ALS5 (Als5p): acts upstream of or within, IDA PMID:10531265; IGI PMID:9393828
- CSH1 (Csh1p): acts upstream of or within, IMP PMID:11371521
- MNT1 (alpha-1,2-mannosyltransferase KTR1): acts upstream of or within, IGI with CGD:CAL0000069 PMID:15519997; IMP PMID:15519997
- MNT2 (alpha-1,2-mannosyltransferase KRE2): acts upstream of or within, IGI with CGD:CAL0000071 PMID:15519997; IMP PMID:15519997
- TDH3 (glyceraldehyde-3-phosphate dehydrogenase (phosphorylating)): acts upstream of or within, IDA PMID:9573088
